Organism: Mus musculus
Source: Mouse Genome Informatics, Mammalian Phenotype annotations of single-gene genotypes

Genes whose perturbation gives this phenotype (21):
- Ifit1 (interferon-induced protein with tetratricopeptide repeats 1): Ifit1<tm1(KOMP)Vlcg>/Ifit1<tm1(KOMP)Vlcg> PMID:24198415
- Muc4 (mucin 4): Muc4<tm1Unc>/Muc4<tm1Unc>
- Serpine1 (serine (or cysteine) peptidase inhibitor, clade E, member 1): Serpine1<tm1Mlg>/Serpine1<tm1Mlg> PMID:23919993
- Ptgdr (prostaglandin D receptor): Ptgdr<tm1Sna>/Ptgdr<tm1Sna> PMID:28630327
- Tlr3 (toll-like receptor 3): Tlr3<tm1Flv>/Tlr3<tm1Flv> PMID:26015500
- Dpp4 (dipeptidylpeptidase 4): Dpp4<em1Rba>/Dpp4<em1Rba> PMID:27892925; Dpp4<em1Rba>/Dpp4<+> PMID:27892925; Dpp4<tm1(DPP4)Vlcg>/? PMID:26124093; 2 more
- Ifnar1 (interferon (alpha and beta) receptor 1): Ifnar1<tm1Agt>/Ifnar1<tm1Agt> PMID:16985170
- Gt(ROSA)26Sor (gene trap ROSA 26, Philippe Soriano): Gt(ROSA)26Sor<em1(DPP4)Yowa>/Gt(ROSA)26Sor<em1(DPP4)Yowa> PMID:30142928
- Stat1 (signal transducer and activator of transcription 1): Stat1<tm1Dlv>/Stat1<tm1Dlv> PMID:8608598; Stat1<tm1Rds>/Stat1<tm1Rds> PMID:20386712
- Egfr (epidermal growth factor receptor): Egfr<Mhdadsk5>/Egfr<+> PMID:28404843
- Ccr5 (C-C motif chemokine receptor 5): Ccr5<tm1Kuz>/Ccr5<tm1Kuz> PMID:19079579
- Ptx3 (pentraxin related gene): Ptx3<tm1Zuk>/Ptx3<tm1Zuk> PMID:22732935
- Ifng (interferon gamma): Ifng<tm1Ts>/Ifng<tm1Ts> PMID:9973424; Ifng<tm1Yiw>/Ifng<tm1Yiw> PMID:11864749
- Ppp1r14c (protein phosphatase 1, regulatory inhibitor subunit 14C): Ppp1r14c<tm1Uhl>/Ppp1r14c<tm1Uhl> PMID:27663205
- Ccr1 (C-C motif chemokine receptor 1): Ccr1<tm1Gao>/Ccr1<tm1Gao> PMID:19079579
- Myd88 (myeloid differentiation primary response gene 88): Myd88<tm1Aki>/Myd88<tm1Aki> PMID:19079579; Myd88<tm1.1Defr>/Myd88<tm1.1Defr> PMID:26136579
- Ccr2 (C-C motif chemokine receptor 2): Ccr2<tm1Ifc>/Ccr2<tm1Ifc> PMID:11591787; Ccr2<tm1Mae>/Ccr2<tm1Mae> PMID:19079579
- Ebi3 (Epstein-Barr virus induced gene 3): Ebi3<Gt716Lex>/Ebi3<Gt716Lex> PMID:23102608
- Ticam2 (TIR domain containing adaptor molecule 2): Ticam2<tm1Aki>/Ticam2<tm1Aki> PMID:28592648
- Ace2 (angiotensin converting enzyme 2): Ace2<em1(ACE2)Yowa>/Ace2<em1(ACE2)Yowa> PMID:32485164; Ace2<em2(ACE2)Gpt>/Y
- Ticam1 (TIR domain containing adaptor molecule 1): Ticam1<Lps2>/Ticam1<Lps2> PMID:26015500

Further genes annotated to more specific terms (1):
Plat

Phenotype: increased susceptibility to Coronaviridae infection
increase in the likelihood that an organism will develop ill effects from infection with a Coronaviridae virus or from components of or toxins produced by a Coronaviridae virus
Identifier: MP:0020949
Parent terms: is a increased susceptibility to Riboviria infection; is a abnormal susceptibility to Coronaviridae infection
Child terms with annotated genes: increased susceptibility to Coronaviridae infection induced morbidity/mortality (15)
